Organism: Danio rerio
Source: Gene Ontology annotations
Aspect: biological process
Evidence codes: IBA biological aspect of ancestor; IEA electronic annotation

Genes annotated directly (3):
- sec61a1b (SEC61 translocon subunit alpha 1b): involved in, IBA
- srp54 (signal recognition particle 54): involved in, IBA
- tram1 (translocation associated membrane protein 1): involved in, IEA

GO term: SRP-dependent cotranslational protein targeting to membrane, translocation
The process during cotranslational membrane targeting wherein proteins move across a membrane. SRP and its receptor initiate the transfer of the nascent chain across the endoplasmic reticulum (ER) membrane; they then dissociate from the chain, which is transferred to a set of transmembrane proteins, collectively called the translocon. Once the nascent chain translocon complex is assembled, the elongating chain passes directly from the large ribosomal subunit into the centers of the translocon, a protein-lined channel within the membrane. The growing chain is never exposed to the cytosol and does not fold until it reaches the ER lumen.
Identifier: GO:0006616
Synonyms: SRP-dependent cotranslational membrane targeting, translocation; SRP-dependent cotranslational protein-membrane targeting, translocation; translocation during SRP-dependent cotranslational protein targeting to membrane
Parent terms: is a intracellular protein transmembrane transport; part of SRP-dependent cotranslational protein targeting to membrane
